Organism: Mus musculus
Source: miEAA, TransmiR Transcription factors precursor

microRNAs (333):
mmu-let-7i, mmu-mir-101a, mmu-mir-101b, mmu-mir-101c, mmu-mir-103-1, mmu-mir-107, mmu-mir-1190, mmu-mir-1191b, mmu-mir-12180, mmu-mir-12182, mmu-mir-12186, mmu-mir-12188, mmu-mir-12192, mmu-mir-12193, mmu-mir-12196, mmu-mir-12197, mmu-mir-12201, mmu-mir-1249, mmu-mir-126a, mmu-mir-1271, mmu-mir-130b, mmu-mir-139, mmu-mir-140, mmu-mir-141, mmu-mir-142a,
mmu-mir-144, mmu-mir-145a, mmu-mir-146b, mmu-mir-147, mmu-mir-148a, mmu-mir-151, mmu-mir-153, mmu-mir-155, mmu-mir-15a, mmu-mir-15b, mmu-mir-16-1, mmu-mir-16-2, mmu-mir-17, mmu-mir-182, mmu-mir-183, mmu-mir-1843a, mmu-mir-185, mmu-mir-186, mmu-mir-1893, mmu-mir-1894, mmu-mir-18a, mmu-mir-1900, mmu-mir-1927, mmu-mir-1933, mmu-mir-1936,
mmu-mir-1938, mmu-mir-1945, mmu-mir-1946b, mmu-mir-1948, mmu-mir-1949, mmu-mir-1950, mmu-mir-1955, mmu-mir-1956, mmu-mir-1963, mmu-mir-1964, mmu-mir-1967, mmu-mir-1968, mmu-mir-1970b, mmu-mir-1970c, mmu-mir-1981, mmu-mir-1982, mmu-mir-19a, mmu-mir-19b-1, mmu-mir-200c, mmu-mir-203, mmu-mir-20a, mmu-mir-218-2, mmu-mir-22, mmu-mir-23b, mmu-mir-24-1,
mmu-mir-26b, mmu-mir-27b, mmu-mir-2861, mmu-mir-28a, mmu-mir-301b, mmu-mir-3057, mmu-mir-3062, mmu-mir-3064, mmu-mir-3065, mmu-mir-3069, mmu-mir-3077, mmu-mir-3082, mmu-mir-3083b, mmu-mir-3084-1, mmu-mir-3084-2, mmu-mir-3086, mmu-mir-3087, mmu-mir-3088, mmu-mir-3089, mmu-mir-3091, mmu-mir-3094, mmu-mir-3100, mmu-mir-3109, mmu-mir-3112, mmu-mir-320,
mmu-mir-324, mmu-mir-331, mmu-mir-339, mmu-mir-343, mmu-mir-3473d, mmu-mir-3473e, mmu-mir-3535, mmu-mir-361, mmu-mir-378a, mmu-mir-3960, mmu-mir-3971, mmu-mir-451a, mmu-mir-466j, mmu-mir-484, mmu-mir-491, mmu-mir-497b, mmu-mir-499, mmu-mir-5046, mmu-mir-5098, mmu-mir-5100, mmu-mir-5101, mmu-mir-5103, mmu-mir-5104, mmu-mir-5107, mmu-mir-5113,
mmu-mir-5114, mmu-mir-5120, mmu-mir-5121, mmu-mir-5122, mmu-mir-5125, mmu-mir-5128, mmu-mir-5129, mmu-mir-5130, mmu-mir-5131, mmu-mir-5135, mmu-mir-5136, mmu-mir-5618, mmu-mir-5619, mmu-mir-5620, mmu-mir-5623, mmu-mir-5627, mmu-mir-5710, mmu-mir-6236, mmu-mir-6351, mmu-mir-6352, mmu-mir-6374, mmu-mir-6386, mmu-mir-6387, mmu-mir-6391, mmu-mir-6409,
mmu-mir-6418, mmu-mir-6516, mmu-mir-652, mmu-mir-6541, mmu-mir-6546, mmu-mir-664, mmu-mir-670, mmu-mir-6769b, mmu-mir-681, mmu-mir-684-2, mmu-mir-687, mmu-mir-688, mmu-mir-6899, mmu-mir-6903, mmu-mir-6904, mmu-mir-6905, mmu-mir-6907, mmu-mir-6908, mmu-mir-6910, mmu-mir-6911, mmu-mir-6912, mmu-mir-6913, mmu-mir-6917, mmu-mir-6920, mmu-mir-6921,
mmu-mir-6922, mmu-mir-6924, mmu-mir-6926, mmu-mir-6927, mmu-mir-6928, mmu-mir-693, mmu-mir-6930, mmu-mir-6931, mmu-mir-6934, mmu-mir-6935, mmu-mir-6936, mmu-mir-6937, mmu-mir-6938, mmu-mir-6939, mmu-mir-6943, mmu-mir-6946, mmu-mir-6951, mmu-mir-6953, mmu-mir-6954, mmu-mir-6956, mmu-mir-6957, mmu-mir-6959, mmu-mir-6962, mmu-mir-6965, mmu-mir-6966,
mmu-mir-6967-1, mmu-mir-6967-2, mmu-mir-6968, mmu-mir-6970, mmu-mir-6971, mmu-mir-6975, mmu-mir-6977, mmu-mir-6979, mmu-mir-6980, mmu-mir-6982, mmu-mir-6986, mmu-mir-6987, mmu-mir-6988, mmu-mir-6989, mmu-mir-6990, mmu-mir-6993, mmu-mir-6994, mmu-mir-6996, mmu-mir-6998, mmu-mir-700, mmu-mir-7000, mmu-mir-7001, mmu-mir-7003, mmu-mir-7005, mmu-mir-7006,
mmu-mir-7008, mmu-mir-7009, mmu-mir-7011, mmu-mir-7012, mmu-mir-7016, mmu-mir-7017, mmu-mir-7019, mmu-mir-702, mmu-mir-7020, mmu-mir-7022, mmu-mir-7023, mmu-mir-7030, mmu-mir-7031, mmu-mir-7033, mmu-mir-7034, mmu-mir-7035, mmu-mir-7036a, mmu-mir-7037, mmu-mir-7038, mmu-mir-704, mmu-mir-7040, mmu-mir-7042, mmu-mir-7043, mmu-mir-7044, mmu-mir-7048,
mmu-mir-7052, mmu-mir-7053, mmu-mir-7054, mmu-mir-7055, mmu-mir-7059, mmu-mir-706, mmu-mir-7060, mmu-mir-7061, mmu-mir-7068, mmu-mir-7069, mmu-mir-707, mmu-mir-7071, mmu-mir-7081, mmu-mir-7082, mmu-mir-7084, mmu-mir-7088, mmu-mir-7089, mmu-mir-7091, mmu-mir-7092, mmu-mir-7093, mmu-mir-7115, mmu-mir-7116, mmu-mir-7119, mmu-mir-713, mmu-mir-719,
mmu-mir-7212, mmu-mir-7219, mmu-mir-7220, mmu-mir-7227, mmu-mir-7233, mmu-mir-7235, mmu-mir-7237, mmu-mir-744, mmu-mir-759, mmu-mir-761, mmu-mir-762, mmu-mir-7647, mmu-mir-7649, mmu-mir-7650, mmu-mir-7651, mmu-mir-7653, mmu-mir-7655, mmu-mir-7658, mmu-mir-7663, mmu-mir-7666, mmu-mir-7669, mmu-mir-7670, mmu-mir-7671, mmu-mir-7672, mmu-mir-7674,
mmu-mir-7675, mmu-mir-7676-2, mmu-mir-7677, mmu-mir-7681, mmu-mir-7683, mmu-mir-7687, mmu-mir-7688, mmu-mir-7a-1, mmu-mir-8092, mmu-mir-8094, mmu-mir-8095, mmu-mir-8096, mmu-mir-8097, mmu-mir-8098, mmu-mir-8101, mmu-mir-8102, mmu-mir-8104, mmu-mir-8105, mmu-mir-8107, mmu-mir-8108, mmu-mir-8111, mmu-mir-8112, mmu-mir-8114, mmu-mir-8115, mmu-mir-8119,
mmu-mir-8120, mmu-mir-877, mmu-mir-9-2, mmu-mir-92a-1, mmu-mir-92b, mmu-mir-935, mmu-mir-96, mmu-mir-9718

microRNA set: Bhlhe40
